Organism: Homo sapiens
Source: Harmonizome dataset DepMap CRISPR Gene Dependency
Set type: cell line
Association: gene-cell line associations by sensitivity of cell line to gene knockdown
Measurement: relative cell proliferation

Genes (275):
HIC1, HK1, HOXA3, FIZ1, MEIS2, LHX1, MAP3K4, BMPR2, CNTROB, ACVR1B, OR2M3, MLLT1, ADPRH, NKX2-1, PYGO2, SACS, AXIN1, LARP4B, P2RX1, KIR2DL4, ZNF70, KAT6A, KIAA1671, NACC1, MMP19,
CAPZA1, RNF25, FTSJ1, PDE2A, PAPOLA, GADD45B, AIP, PPIP5K2, JMJD4, ATAD3B, CHD1, CDH26, DNAJC30, OR2B11, LIMD1, RARRES2, NRAS, PFKP, TLCD3A, GUCD1, RIC8A, RAF1, SLC6A8, DOT1L, BABAM2,
TATDN2, RCE1, ITPA, OTOP3, MCTS1, GLS, SMAD3, TDP2, LGALS7, GPR132, AMOTL2, NCBP3, ARHGEF35, GTPBP10, NKX2-3, MRI1, ZNF746, MBLAC2, LARP4, TGFA, WASHC2C, SLC25A20, ATN1, RCCD1, HEXD,
MEX3C, SYNGR3, PINX1, ITGAE, KRT6A, KMT2A, MAPK14, OR2V1, WDR4, SKOR1, PHGDH, OR6B1, PAX9, PITX1, FAM120AOS, PSMF1, TRIM11, STARD10, BRPF1, RUNX1, CCDC97, LRRC75B, FGD1, DTX2, OR6C3,
CNTNAP3B, SAMHD1, KRTAP10-8, CDK3, AMER1, VAMP2, PCDHB12, TRPC7, GABRG3, GSTM2, SMR3A, HELZ, MRFAP1, CXCL8, UGT2A3, SRI, MAPK6, AHR, ERCC1, GALNT1, SHOC2, TNFRSF10A, TSPAN2, LDB1, UROC1,
COQ7, RNF213, ALX4, YBEY, RPS6KA4, ASH1L, DET1, SLC43A2, OXSM, TRIP4, EFEMP2, CBFB, DCHS1, B4GALNT4, NCOR2, VWA8, ENDOG, SGCE, MTG1, TEX22, SYNCRIP, NDUFAF2, P2RX5, MED23, CITED2,
FOSL2, SLC7A1, PSG2, RESP18, RNF38, MAPK1, EED, ERCC4, SFXN2, RHBDF2, DMAC1, MNMIP1, DPH6, PTP4A2, TLE5, USP1, KRTAP4-8, KRTAP9-9, GFM2, API5, HSD17B14, CDKN2AIP, ATF5, OR1D5, CHST3,
PGP, USP12, PAXIP1, MFF, ELMO2, ST6GALNAC6, SPANXN3, MTX2, TFB1M, ZC3H10, SLC26A11, HSD3B1, IHH, ZBTB7A, SLC30A9, IGFBP7, FBXW8, DCPS, GOLGA7, TAPT1, LRRC2, EIF2A, SLC2A11, PMM2, RHOT2,
CTBP2, TRIT1, SALL2, GPR50, HSPA13, DND1, TUBA4A, OR2M7, DARS2, AFAP1L2, CLUH, TP53TG5, NUBPL, HS3ST4, NDEL1, CDC42EP2, TOX, EZH2, VTCN1, HCN2, CRAT, ALX3, DCSTAMP, GALNT6, TMEM200B,
IPO5, COQ8B, GPR183, PNPLA6, DNAJC24, OR5K1, VMAC, MEN1, ANKRD13D, RHOG, CPOX, TRPV1, MNT, VCAM1, NAT16, FYB2, YBX3, IFITM1, ARR3, XKR6, HACL2, SCAF4, ALG8, XRCC1, PHLPP1,
FAM186A, PRKRIP1, PPIG, JMJD6, OR2L13, MAMLD1, TBC1D16, MED16, KRTAP5-1, RMND5B, XPA, SYT5, PLG, TCP11, FIS1, AEBP2, BMPR1A, SUV39H1, WDR59, SSR3, MRPL47, APEX2, LTBP1, LMNA, TMEM11

Set: TT2609C02
cell line derived from thyroid (Cancer Cell Line Encyclopedia)
Link: https://depmap.org/portal/cell_line/ACH-000716
